Gene list: PMC9700786-41467 2022 34980 MOESM5 ESM.xlsx-14-3-3 CHK2 Thr Hi-P-Unnamed 9 CHEK2
Species: Homo sapiens
Database: Enrichr library Rummagene kinases
Study: PMC9700786
Set type: gene sets mined from supplementary tables of open-access papers
Resource: https://rummagene.com/

Genes (199):
ZNF12 ZFHX2 NOL8 IFNA5 IRS2 MED30 IFNA10 CLSPN MAP1S BHLHE41 PRKD1 PRG4 LEO1 ALMS1 IFNA6 MT2A SORBS1 CDC42EP3 SPATA31C1 SYNPO2L ZNF420 FGD3 MDC1 RNF40 SPATA31A3
PPFIA3 ARID1B HPS6 EFR3A DOCK11 IFNA16 RRP1B RRBP1 SOX9 ABL2 BYSL MATR3 ZKSCAN7 SPATA31C2 MAP1A PLCE1 CLASP2 MYH9 ZNF722 IFNA7 CLIC1 ZNF629 CCDC93 SASS6 IFNA14
DCHS1 ABHD15 MACF1 COG1 SLC9A6 ARHGEF17 ARHGEF16 PODNL1 PGAM1 HADH HERC2 ARHGAP1 PGBD1 RHOBTB3 ZNF395 EFTUD2 DNM2 ZKSCAN8 SPATA31A1 SYNM ZNF287 ADGB ATP1A3 MFF KHSRP
TCF25 MAPT MTSS1 DIDO1 MEIOC MAPK8IP1 MTM1 ZNF735 DRC2 DNTTIP2 KMT2A MOXD1 PLEKHA7 NCF1B COL14A1 GIT2 EPB41L1 ZFYVE19 BCL11B AFTPH AKAP8L INVS MUC16 BRD8 ARHGAP32
SOX10 SPATA31A5 IFNA17 IFNA8 SPATA31A6 RPL18A NPR2 MKI67 PGBD2 TAF1 RETREG1 CPS1 IFNA2 ZFP90 PGAM4 MUCL3 RPS6KB2 UTP18 NAV3 ZNF260 N4BP2 OR2T2 KMT2C RGS3 SNAPC2
MTMR2 NFX1 ZNF317 FLI1 RNF213 DHX37 TRIB1 MYH10 TMEM175 ENAM TTN EEF1B2 MT1X NCF1C DOK3 TIAM2 IFNA4 RNF11 TP53BP1 FLNA TYW5 DCTN1 REPS1 NCF1 SEPSECS
DMPK CCDC89 SPATA31A7 DMRT3 STXBP1 SCAMP1 SPHK2 PDE4A ZFP3 TRIM38 SPATA31E1 ICE1 RNF20 VARS1 ZNF679 OR2T35 TAF1L DST AP1B1 MYH7 PPFIBP1 ZNF486 TOX4 SHROOM4 ZNF506
UBE2O ADAM17 ZNF852 ZNF281 MIB2 RPRD2 DOCK2 ZNF106 DSP IFNA21 RNF169 DENND1A MTAP AHNAK GAK CPSF7 RAB11FIP2 ZNF750 SYNE2 IFNA1 ANO8 IFNA13 MAP3K6 NYAP2
